Gene set: regulation of mRNA stability (GO:0043488)
Species: Danio rerio
Database: FishEnrichr library GO Biological Process GeneRIF Predicted zscore
Set type: genes predicted for the term from their co-expression with genes already linked to it

Genes (94):
snw1 desi2 rac1a has2 cnot8 tsen54 smarca4a apela ddx39ab bmp7a pou5f3 akap12b asb11 sox3 rab8a gdf3 pcna porcnl cenpw larp7 brd2a bmp2b rap1aa stm ssrp1a
dkc1 ncapd2 sp5l cdt1 tbxta vgll4l her5 mych cdc25b fbl ttk dvl2 mapk14a slc43a1a vrtn snai1a leo1 hdac1 ctnnb2 ccnd1 atp2b1a snu13b haus3 her7 ezh2
pak4 dtl elavl1a nolc1 cxcr4a cdkn1bb tp53 orai1b szl chd7 her1 nipblb plcg1 ddx27 tbx16 bptf smad5 plrg1 cyp26a1 nanog hcfc1a cdk9 irag2 epb41l5 cfdp1
sall4 polm tnpo2a tor1 esco2 sox11b nucleolin ncaph sox19a ctcf etv4 ror2 wnt11 tdgf1 vox pip5k1aa foxh1 gna13b ccne1
